Organism: Mus musculus
Source: miEAA, miRPathDB GO Biological process mature

microRNAs (1):
mmu-miR-1949

microRNA set: basement membrane assembly
